Organism: Danio rerio
Source: Gene Ontology annotations
Aspect: biological process
Evidence codes: IEA electronic annotation

Genes annotated directly (1):
- accs (1-aminocyclopropane-1-carboxylate synthase homolog (inactive)): involved in, IEA

GO term: ethylene biosynthetic process
The chemical reactions and pathways resulting in the formation of ethylene (C2-H4, ethene), a simple hydrocarbon gas that can function in plants as a growth regulator.
Identifier: GO:0009693
Synonyms: ethene biosynthesis; ethene biosynthesis from L-methionine; ethene biosynthetic process; ethene biosynthetic process from L-methionine; ethylene anabolism; ethylene biosynthesis
Parent terms: is a ethylene metabolic process; is a alkene biosynthetic process
